intestine (part 1 of 7)
Caenorhabditis elegans, Alliance of Genome Resources curated wild-type expression

A chain of very large cuboidal cells forming a wide central lumen in which food arrives from the posterior pharynx, is digested, and from which waste products proceed to the rectum.  Intestinal rings form in groups of two and four cells surrounding the common lumen; thus the epithelium is only one cell deep at any point, with neighboring cells firmly secured to their neighbors by apical adherens junctions.  These cells have very large nuclei and many large vacuoles, yolk granules, and other inclusions; the latter increase in number and electron density as the animal ages.

Identifier: WBbt:0005772
Parent terms: is a organ; part of digestive tract; part of alimentary system
Child terms with annotated genes: intestinal lumen (1); intestinal cell (220)

Genes expressed here (2486):
- aagr-3: (Nematoda Life Stage, in situ reporter) PMID:15338614
- aak-2: (Nematoda Life Stage, in situ reporter) PMID:24516399; (newly molted young adult hermaphrodite Ce, in situ reporter) PMID:30277819; 4 more
- aakb-1: (Nematoda Life Stage, in situ reporter) PMID:24516399; (Nematoda Life Stage, in situ reporter) PMID:15338614
- aakg-4: (Nematoda Life Stage, in situ reporter) PMID:24516399
- aakg-5: (Nematoda Life Stage, in situ reporter) PMID:24516399
- aap-1: (Nematoda Life Stage, in situ reporter) PMID:12393910
- aat-1: (Nematoda Life Stage, in situ reporter) PMID:15338614; (adult Ce, in situ reporter) PMID:32675325
- aat-6: (Nematoda Life Stage, in situ reporter) PMID:22916205
- abce-1: (Nematoda Life Stage, in situ reporter) PMID:15338614
- abcf-1: (Nematoda Life Stage, in situ reporter) PMID:15338614
- abcf-2 (ABC transporter domain-containing protein): (Nematoda Life Stage, in situ reporter) PMID:15338614
- abch-1: (Nematoda Life Stage, in situ reporter) PMID:15338614
- abf-1: (Nematoda Life Stage, in situ reporter) PMID:17526726
- abf-3: (Nematoda Life Stage, in situ reporter) PMID:17526726
- abhd-5.2: (dauer larva Ce, in situ reporter) PMID:26083785
- abt-4: (Nematoda Life Stage, in situ reporter) PMID:15338614
- abt-5: (Nematoda Life Stage, in situ reporter) PMID:15522294; (Nematoda Life Stage, in situ reporter) PMID:15338614
- abtm-1: (Nematoda Life Stage, in situ reporter) PMID:21464130
- abts-1 (Anion exchange protein): (Nematoda Life Stage, in situ reporter) PMID:15338614
- abts-2: (Nematoda Life Stage, in situ reporter) PMID:15338614
- abts-4: (Nematoda Life Stage, in situ reporter) PMID:15814591; (Nematoda Life Stage, in situ reporter) PMID:15338614
- acbp-1: (L4 larva Ce, in situ reporter) PMID:21539519
- acbp-4 (ACB domain-containing protein): (Nematoda Life Stage, in situ reporter) PMID:21539519
- acbp-5: (adult Ce, in situ reporter) PMID:21539519
- acd-3: (Nematoda Life Stage, in situ reporter) PMID:35666106
- acdh-1: (Nematoda Life Stage, in situ reporter) PMID:26430702; (Nematoda Life Stage, in situ reporter) PMID:20461074; 3 more
- acdh-10: (Nematoda Life Stage, in situ reporter) PMID:18522834; (Nematoda Life Stage, in situ reporter) PMID:18515547
- acdh-11: (Nematoda Life Stage, in situ reporter) PMID:25981666; (Nematoda Life Stage, in situ reporter) PMID:15338614
- acdh-2: (Nematoda Life Stage, in situ reporter) PMID:20461074; (Nematoda Life Stage, in situ reporter) PMID:26430702
- acdh-3: (Nematoda Life Stage, in situ reporter) PMID:15338614
- acdh-7: (Nematoda Life Stage, in situ reporter) PMID:15338614
- acds-10: (Nematoda Life Stage, in situ reporter) PMID:15338614
- acl-14: (Nematoda Life Stage, in situ reporter) PMID:15338614
- acl-2: (Nematoda Life Stage, in situ reporter) PMID:15338614
- acl-4: (Nematoda Life Stage, in situ reporter) PMID:15338614
- acl-8: (Nematoda Life Stage, in situ reporter) PMID:15338614
- aco-1: (Nematoda Life Stage, in situ reporter) PMID:11997343; (Nematoda Life Stage, in situ reporter) PMID:12438312
- acox-1.1: (Nematoda Life Stage, in situ reporter) PMID:20610393; (Nematoda Life Stage, in situ reporter) PMID:38520690
- acox-1.2: (Nematoda Life Stage, in situ reporter) PMID:15338614
- acox-1.4: (Nematoda Life Stage, in situ reporter) PMID:18515547; (Nematoda Life Stage, in situ reporter) PMID:18522834
- acox-1.6 (Acyl-coenzyme A oxidase): (Nematoda Life Stage, in situ reporter) PMID:15338614
- acp-2 (ACid Phosphatase family): (Nematoda Life Stage, in situ reporter) PMID:23233530
- acr-14: (Nematoda Life Stage, in situ reporter) PMID:17612406; (Nematoda Life Stage, in situ reporter) PMID:15780142
- acs-1: (larva Ce, in situ reporter) PMID:22426533; (Nematoda Life Stage, RNA in situ) PMID:22426533; 2 more
- acs-11: (Nematoda Life Stage, in situ reporter) PMID:11997343
- acs-13: (Nematoda Life Stage, in situ reporter) PMID:15338614; (Nematoda Life Stage, in situ reporter) PMID:31769755
- acs-19: (Nematoda Life Stage, in situ reporter) PMID:15338614; (Nematoda Life Stage, in situ reporter) PMID:11997343; 2 more
- acs-2: (Nematoda Life Stage, in situ reporter) PMID:15719061; (Nematoda Life Stage, in situ reporter) PMID:16157872
- acs-20: (Nematoda Life Stage, in situ reporter) PMID:15338614
- acs-22: (Nematoda Life Stage, in situ reporter) PMID:20111596
- acs-3: (Nematoda Life Stage, in situ reporter) PMID:20889131
- acs-4: (larva Ce, in situ reporter) PMID:26121959; (Nematoda Life Stage, in situ reporter) PMID:18522834; 2 more
- acs-5: (Nematoda Life Stage, in situ reporter) PMID:18522834; (Nematoda Life Stage, in situ reporter) PMID:18515547
- act-5: (Nematoda Life Stage, in situ reporter) PMID:15872090; (Nematoda Life Stage, in situ reporter) PMID:31951195
- adah-1: (Nematoda Life Stage, in situ reporter) PMID:15338614
- adbp-1 (Adr-2-binding protein 1): (Nematoda Life Stage, in situ reporter) PMID:18780728
- add-1: (Nematoda Life Stage, in situ reporter) PMID:22307086; (Nematoda Life Stage, in situ reporter) PMID:15338614
- adh-1 (Alcohol dehydrogenase 1): (Nematoda Life Stage, in situ reporter) PMID:23312285; (adult Ce, expression assay) PMID:36805847
- adk-1: (Nematoda Life Stage, in situ reporter) PMID:15338614
- adm-4: (Nematoda Life Stage, in situ reporter) PMID:35294233; (Nematoda Life Stage, in situ reporter) PMID:15338614
- adr-1: (Nematoda Life Stage, in situ reporter) PMID:32314960
- ads-1: (Nematoda Life Stage, in situ reporter) PMID:15338614
- adss-1: (Nematoda Life Stage, in situ reporter) PMID:15338614
- aex-1: (Nematoda Life Stage, in situ reporter) PMID:11804572
- aex-2: (Nematoda Life Stage, in situ reporter) PMID:35748387
- aex-3: (Nematoda Life Stage, in situ reporter) PMID:15338614
- aex-4: (Nematoda Life Stage, in situ reporter) PMID:18852466
- aex-6: (Nematoda Life Stage, in situ reporter) PMID:16571673
- age-1: (Nematoda Life Stage, in situ reporter) PMID:15338614; (Nematoda Life Stage, in situ reporter) PMID:22701676
- agef-1: (Nematoda Life Stage, in situ reporter) PMID:22446376
- agr-1: (Nematoda Life Stage, in situ reporter) PMID:15338614; (Nematoda Life Stage, in situ reporter) PMID:17710131
- ags-3 (Activator of G protein signaling;TPR_REGION domain-containing protein;Tetratricopeptide repeat protein 28): (Nematoda Life Stage, in situ reporter) PMID:15338614; (Nematoda Life Stage, in situ reporter) PMID:18629017
- agxt-1: (Nematoda Life Stage, in situ reporter) PMID:15338614
- aha-1: (Nematoda Life Stage, in situ reporter) PMID:11427734; (L4 larva Ce, in situ reporter) PMID:22901814
- ahcy-1: (Nematoda Life Stage, in situ reporter) PMID:15338614
- aho-3: (Nematoda Life Stage, in situ reporter) PMID:22512337
- aip-1 (AN1-type domain-containing protein): (Nematoda Life Stage, in situ reporter) PMID:26828939
- aipl-1 (Anaphase-promoting complex subunit 4-like WD40 domain-containing protein): (Nematoda Life Stage, in situ reporter) PMID:21551072
- aipr-1: (Nematoda Life Stage, in situ reporter) PMID:29123133
- akt-1: (Nematoda Life Stage, in situ reporter) PMID:9716402; (all stages Ce, in situ reporter) PMID:31907982
- akt-2: (Nematoda Life Stage, RNA in situ) PMID:16854972; (Nematoda Life Stage, in situ reporter) PMID:31907982; 1 more
- alfa-1: (Nematoda Life Stage, in situ reporter) PMID:29731301
- alg-1: (Nematoda Life Stage, expression assay) PMID:36790166; (Nematoda Life Stage, immunohistochemistry) PMID:22448270
- alg-2 (Protein argonaute-1): (Nematoda Life Stage, in situ reporter) PMID:22448270; (Nematoda Life Stage, expression assay) PMID:36790166
- alh-1: (Nematoda Life Stage, in situ reporter) PMID:15338614
- alh-10: (Nematoda Life Stage, in situ reporter) PMID:15338614
- alh-13: (Nematoda Life Stage, in situ reporter) PMID:15338614
- alh-4 (Aldehyde dehydrogenase): (Nematoda Life Stage, expression assay) PMID:34237064
- alh-7: (Nematoda Life Stage, in situ reporter) PMID:15338614
- alr-1: (Nematoda Life Stage, in situ reporter) PMID:16055504
- aly-2: (adult Ce, in situ reporter) PMID:22901814; (L1 larva Ce, in situ reporter) PMID:22901814; 3 more
- aman-1: (Nematoda Life Stage, in situ reporter) PMID:15338614
- aman-2: (Nematoda Life Stage, in situ reporter) PMID:16864579; (Nematoda Life Stage, in situ reporter) PMID:15338614
- ampd-1: (Nematoda Life Stage, in situ reporter) PMID:15338614
- amph-1 (Amphiphysin): (Nematoda Life Stage, in situ reporter) PMID:15338614
- amt-3: (Nematoda Life Stage, in situ reporter) PMID:15338614
- amx-2: (Nematoda Life Stage, in situ reporter) PMID:25978500; (Nematoda Life Stage, in situ reporter) PMID:28213524
- angl-1: (Nematoda Life Stage, in situ reporter) PMID:28108553
- anmt-1: (Nematoda Life Stage, in situ reporter) PMID:21611156; (Nematoda Life Stage, in situ reporter) PMID:15338614
- anp-1: (Nematoda Life Stage, in situ reporter) PMID:15338614
- ant-1.1: (Nematoda Life Stage, in situ reporter) PMID:19414600; (Nematoda Life Stage, in situ reporter) PMID:18498090
- ant-1.2: (Nematoda Life Stage, in situ reporter) PMID:18498090
- ant-1.3: (Nematoda Life Stage, in situ reporter) PMID:18498090
- ant-1.4: (Nematoda Life Stage, in situ reporter) PMID:15338614
- apa-2: (Nematoda Life Stage, in situ reporter) PMID:16049479
- apb-3: (Nematoda Life Stage, in situ reporter) PMID:15338614
- apl-1 (Amyloid-beta-like protein): (Nematoda Life Stage, in situ reporter) PMID:26125944
- apm-1: (Nematoda Life Stage, in situ reporter) PMID:20980383; (Nematoda Life Stage, in situ reporter) PMID:15338614
- app-1: (Nematoda Life Stage, in situ reporter) PMID:11606206
- aptf-3: (Nematoda Life Stage, in situ reporter) PMID:17244357
- aqp-1: (Nematoda Life Stage, in situ reporter) PMID:17229810
- aqp-3 (Aquaporin-3): (Nematoda Life Stage, in situ reporter) PMID:17229810
- aqp-4: (Nematoda Life Stage, in situ reporter) PMID:17229810
- ard-1: (Nematoda Life Stage, in situ reporter) PMID:18522834; (Nematoda Life Stage, in situ reporter) PMID:18515547
- arf-1: (Nematoda Life Stage, in situ reporter) PMID:38551495; (Nematoda Life Stage, in situ reporter) PMID:15338614; 2 more
- arf-5: (Nematoda Life Stage, in situ reporter) PMID:15576487
- arf-6: (Nematoda Life Stage, in situ reporter) PMID:15576487
- argk-1: (Nematoda Life Stage, in situ reporter) PMID:26923601
- ari-1.1: (Nematoda Life Stage, in situ reporter) PMID:15338614
- ari-1.4: (Nematoda Life Stage, in situ reporter) PMID:15338614
- arl-1: (Nematoda Life Stage, in situ reporter) PMID:15338614; (Nematoda Life Stage, in situ reporter) PMID:15576487
- arl-8: (Nematoda Life Stage, in situ reporter) PMID:15338614; (Nematoda Life Stage, in situ reporter) PMID:20484575
- arr-1: (Nematoda Life Stage, in situ reporter) PMID:15338614
- arx-4: (Nematoda Life Stage, in situ reporter) PMID:15338614
- asah-1: (Nematoda Life Stage, expression assay) PMID:37537365; (Nematoda Life Stage, in situ reporter) PMID:15338614; 4 more
- asd-1 (RRM domain-containing protein): (Nematoda Life Stage, in situ reporter) PMID:17923701
- asfl-1: (Nematoda Life Stage, in situ reporter) PMID:15338614
- asm-1: (Nematoda Life Stage, in situ reporter) PMID:15338614
- asna-1: (Nematoda Life Stage, in situ reporter) PMID:15338614; (Nematoda Life Stage, in situ reporter) PMID:17289575; 1 more
- asns-2 (Asparagine synthetase): (Nematoda Life Stage, in situ reporter) PMID:15338614
- asp-1: (Nematoda Life Stage, RNA in situ) PMID:16854972; (Nematoda Life Stage, RNA in situ) PMID:10854422; 1 more
- asp-17: (Nematoda Life Stage, in situ reporter) PMID:29664006
- asp-18: (Nematoda Life Stage, in situ reporter) PMID:15338614; (Nematoda Life Stage, in situ reporter) PMID:23312285
- asp-3: (Nematoda Life Stage, in situ reporter) PMID:11997343
- asp-5: (Nematoda Life Stage, RNA in situ) PMID:17113066; (Nematoda Life Stage, in situ reporter) PMID:15338614
- asp-6: (adult Ce, in situ reporter) PMID:17081123
- asps-1: (Nematoda Life Stage, in situ reporter) PMID:21611156; (Nematoda Life Stage, in situ reporter) PMID:11997343
- ast-1: (Nematoda Life Stage, in situ reporter) PMID:17244357
- atf-6: (Nematoda Life Stage, in situ reporter) PMID:16184190
- atf-7: (Nematoda Life Stage, in situ reporter) PMID:23586691
- atfs-1: (Nematoda Life Stage, in situ reporter) PMID:20188671
- atg-16.1: (Nematoda Life Stage, in situ reporter) PMID:24185444; (Nematoda Life Stage, in situ reporter) PMID:15338614
- atg-16.2: (Nematoda Life Stage, in situ reporter) PMID:24185444
- atg-18: (Nematoda Life Stage, in situ reporter) PMID:15338614; (adult Ce, in situ reporter) PMID:31204564; 1 more
- atg-2: (Nematoda Life Stage, in situ reporter) PMID:15338614
- atg-4.1: (Nematoda Life Stage, in situ reporter) PMID:17244357; (Nematoda Life Stage, in situ reporter) PMID:15338614
- atgl-1: (Nematoda Life Stage, in situ reporter) PMID:33034119
- atp-1: (Nematoda Life Stage, in situ reporter) PMID:15338614; (Nematoda Life Stage, immunohistochemistry) PMID:30146159
- atp-2: (Nematoda Life Stage, in situ reporter) PMID:15338614
- atp-3: (Nematoda Life Stage, in situ reporter) PMID:15338614
- attf-4: (adult Ce, in situ reporter) PMID:22901814; (L3 larva Ce, in situ reporter) PMID:22901814
- attf-6: (Nematoda Life Stage, in situ reporter) PMID:17244357
- atx-3: (Nematoda Life Stage, in situ reporter) PMID:15338614
- B0228.7: (Nematoda Life Stage, in situ reporter) PMID:15338614
- B0250.3: (Nematoda Life Stage, in situ reporter) PMID:15338614
- B0272.3: (Nematoda Life Stage, in situ reporter) PMID:15338614
- B0285.3: (Nematoda Life Stage, in situ reporter) PMID:15338614
- B0336.7: (Nematoda Life Stage, in situ reporter) PMID:11997343
- B0511.6: (Nematoda Life Stage, in situ reporter) PMID:15338614
- bar-1: (Nematoda Life Stage, in situ reporter) PMID:18981407
- bath-15: (Nematoda Life Stage, in situ reporter) PMID:15338614
- bath-41: (Nematoda Life Stage, in situ reporter) PMID:15338614
- bath-42: (Nematoda Life Stage, in situ reporter) PMID:19223395
- bath-47: (Nematoda Life Stage, in situ reporter) PMID:15338614
- bbln-1: (larva Ce, in situ reporter) PMID:20226563; (adult Ce, in situ reporter) PMID:20226563
- bbs-1: (Nematoda Life Stage, in situ reporter) PMID:15338614
- bcat-1: (Nematoda Life Stage, in situ reporter) PMID:15338614; (Nematoda Life Stage, in situ reporter) PMID:21611156
- bcf-1: (Nematoda Life Stage, in situ reporter) PMID:24012871
- bcmo-1: (Nematoda Life Stage, in situ reporter) PMID:19556237
- bec-1: (Nematoda Life Stage, in situ reporter) PMID:15338614; (Nematoda Life Stage, in situ reporter) PMID:16111945; 1 more
- best-13: (Nematoda Life Stage, in situ reporter) PMID:15338614
- best-24: (Nematoda Life Stage, in situ reporter) PMID:15338614
- bicd-1: (Nematoda Life Stage, in situ reporter) PMID:24098140
- bigr-1: (Nematoda Life Stage, in situ reporter) PMID:27984722
- bli-3: (Nematoda Life Stage, in situ reporter) PMID:26430702
- bli-4 (Endoprotease bli-4): (Nematoda Life Stage, in situ reporter) PMID:15338614
- blos-1: (Nematoda Life Stage, in situ reporter) PMID:17244357
- bltp-2: (Nematoda Life Stage, in situ reporter) PMID:15338614
- bltp-3B: (Nematoda Life Stage, in situ reporter) PMID:15338614
- bpnt-1: (Nematoda Life Stage, in situ reporter) PMID:15338614
- bre-1: (Nematoda Life Stage, in situ reporter) PMID:21611156
- bris-1: (Nematoda Life Stage, in situ reporter) PMID:15338614
- bro-1: (Nematoda Life Stage, in situ reporter) PMID:15338614
- btbd-10: (Nematoda Life Stage, in situ reporter) PMID:15338614
- bus-12: (Nematoda Life Stage, in situ reporter) PMID:20980242
- bus-2: (Nematoda Life Stage, in situ reporter) PMID:20385555; (Nematoda Life Stage, in situ reporter) PMID:20980242
- bus-4: (Nematoda Life Stage, in situ reporter) PMID:20980242
- bus-5: (Nematoda Life Stage, in situ reporter) PMID:36911920
- C01F1.6: (Nematoda Life Stage, in situ reporter) PMID:15338614
- C01G10.10: (Nematoda Life Stage, in situ reporter) PMID:15338614
- C01G10.7: (Nematoda Life Stage, in situ reporter) PMID:15338614
- C01G6.4: (Nematoda Life Stage, in situ reporter) PMID:17612406
- C01H6.4: (Nematoda Life Stage, in situ reporter) PMID:15338614
- C03D6.1: (Nematoda Life Stage, in situ reporter) PMID:24516395
- C04B4.2: (Nematoda Life Stage, in situ reporter) PMID:15338614
- C04F5.8: (Nematoda Life Stage, in situ reporter) PMID:11997343
- C05C8.1: (Nematoda Life Stage, in situ reporter) PMID:15338614
- C05D11.5: (Nematoda Life Stage, in situ reporter) PMID:15338614
- C05G5.1 (MFS domain-containing protein): (Nematoda Life Stage, in situ reporter) PMID:21611156
- C07G3.10 (Fatty-acid and retinol-binding protein 1): (Nematoda Life Stage, in situ reporter) PMID:15338614
- C07H6.2: (Nematoda Life Stage, in situ reporter) PMID:15338614
- C08B6.8: (Nematoda Life Stage, in situ reporter) PMID:15338614
- C08E3.13: (Nematoda Life Stage, RNA in situ) PMID:10611331
- C08F11.1: (Nematoda Life Stage, in situ reporter) PMID:15338614
- C09D4.1 (putative MFS-type transporter C09D4.1): (Nematoda Life Stage, in situ reporter) PMID:15338614; (Nematoda Life Stage, in situ reporter) PMID:15877817
- C09E7.8: (Nematoda Life Stage, in situ reporter) PMID:15338614
- C09E9.1: (Nematoda Life Stage, in situ reporter) PMID:15338614
- C09F5.1: (larva Ce, in situ reporter) PMID:29534049
- C10G8.8 (HABP4_PAI-RBP1 domain-containing protein;NUFIP1 domain-containing protein): (Nematoda Life Stage, in situ reporter) PMID:15338614
- C11D2.4: (Nematoda Life Stage, in situ reporter) PMID:15338614
- C13F10.7: (Nematoda Life Stage, in situ reporter) PMID:15338614
- C15C8.4: (Nematoda Life Stage, in situ reporter) PMID:33378642
- C15C8.7: (Nematoda Life Stage, in situ reporter) PMID:15338614
- C17E4.2: (Nematoda Life Stage, in situ reporter) PMID:23530068
- C17G10.1: (Nematoda Life Stage, in situ reporter) PMID:15338614
- C17H11.6: (Nematoda Life Stage, in situ reporter) PMID:15338614
- C18F10.7: (Nematoda Life Stage, in situ reporter) PMID:15338614
- C23G10.10: (Nematoda Life Stage, in situ reporter) PMID:15338614
- C23H4.6: (Nematoda Life Stage, in situ reporter) PMID:15338614
- C25E10.12: (Nematoda Life Stage, in situ reporter) PMID:15338614
- C25E10.8: (Nematoda Life Stage, in situ reporter) PMID:16354718
- C27D8.4: (Nematoda Life Stage, in situ reporter) PMID:17244357
- C27F2.7: (Nematoda Life Stage, in situ reporter) PMID:24058822
- C29F7.2: (Nematoda Life Stage, in situ reporter) PMID:20929438
- C29F7.3: (Nematoda Life Stage, in situ reporter) PMID:11997343; (Nematoda Life Stage, in situ reporter) PMID:19645718
- C29G2.2: (Nematoda Life Stage, in situ reporter) PMID:15338614
- C29H12.2: (Nematoda Life Stage, in situ reporter) PMID:15338614
- C30F12.2: (Nematoda Life Stage, in situ reporter) PMID:15338614
- C32E8.9: (Nematoda Life Stage, in situ reporter) PMID:15338614
- C32F10.8: (Nematoda Life Stage, in situ reporter) PMID:15338614
- C33A11.2: (Nematoda Life Stage, in situ reporter) PMID:24098140
- C33A12.3: (Nematoda Life Stage, in situ reporter) PMID:15338614
- C34F6.9: (L2 larva Ce, in situ reporter) PMID:22901814; (L4 larva Ce, in situ reporter) PMID:22901814
- C35E7.11: (Nematoda Life Stage, in situ reporter) PMID:15693946
- C35E7.4: (Nematoda Life Stage, in situ reporter) PMID:16458514
- C37C3.2: (Nematoda Life Stage, in situ reporter) PMID:15338614
- C38H2.2: (Nematoda Life Stage, in situ reporter) PMID:15338614
- C45G9.10: (Nematoda Life Stage, in situ reporter) PMID:15338614
- C45G9.11: (Nematoda Life Stage, in situ reporter) PMID:15338614
- C46H11.2: (Nematoda Life Stage, RNA in situ) PMID:10611331
- C46H11.6: (Nematoda Life Stage, in situ reporter) PMID:17134856
- C47E12.10: (Nematoda Life Stage, in situ reporter) PMID:15338614
- C47E12.3 (alpha-1,2-Mannosidase): (Nematoda Life Stage, in situ reporter) PMID:35192599
- C50B6.7: (Nematoda Life Stage, in situ reporter) PMID:15338614
- C50C3.5 (putative calcium-binding protein C50C3.5): (Nematoda Life Stage, in situ reporter) PMID:15338614
- C50D2.2: (Nematoda Life Stage, in situ reporter) PMID:15338614
- C56G2.4: (Nematoda Life Stage, in situ reporter) PMID:15338614
- C56G2.9: (Nematoda Life Stage, in situ reporter) PMID:15338614
- cacn-1: (Nematoda Life Stage, in situ reporter) PMID:20188721
- cah-2: (Nematoda Life Stage, in situ reporter) PMID:22245567
- cah-3: (Nematoda Life Stage, in situ reporter) PMID:22245567; (Nematoda Life Stage, in situ reporter) PMID:21435556; 1 more
- cah-4: (Nematoda Life Stage, in situ reporter) PMID:22245567
- cah-5: (Nematoda Life Stage, in situ reporter) PMID:21435556; (Nematoda Life Stage, in situ reporter) PMID:22245567
- calu-1: (Nematoda Life Stage, in situ reporter) PMID:15338614; (Nematoda Life Stage, in situ reporter) PMID:19695248
- cam-1: (Nematoda Life Stage, in situ reporter) PMID:10476968; (Nematoda Life Stage, in situ reporter) PMID:10556063
- cap-1: (Nematoda Life Stage, in situ reporter) PMID:15338614; (Nematoda Life Stage, expression assay) PMID:36897576
- cas-1: (Nematoda Life Stage, immunohistochemistry) PMID:22623720
- cash-1: (Nematoda Life Stage, in situ reporter) PMID:15338614
- casy-1: (Nematoda Life Stage, in situ reporter) PMID:29529030; (Nematoda Life Stage, in situ reporter) PMID:15338614; 1 more
- catp-5: (Nematoda Life Stage, in situ reporter) PMID:19762559
- catp-6: (Nematoda Life Stage, expression assay) PMID:29547664
- catp-7: (Nematoda Life Stage, expression assay) PMID:29547664
- catp-8: (Nematoda Life Stage, expression assay) PMID:32905774; (Nematoda Life Stage, expression assay) PMID:34197450
- cav-2 (Caveolin-2): (Nematoda Life Stage, in situ reporter) PMID:15338614; (Nematoda Life Stage, immunohistochemistry) PMID:19158391
- cbp-1: (Nematoda Life Stage, in situ reporter) PMID:31419472; (Nematoda Life Stage, in situ reporter) PMID:15338614
- cbpl-1: (Nematoda Life Stage, in situ reporter) PMID:15338614; (Nematoda Life Stage, in situ reporter) PMID:21611156
- cbs-1: (Nematoda Life Stage, in situ reporter) PMID:15338614; (Nematoda Life Stage, in situ reporter) PMID:22240119
- cca-1: (Nematoda Life Stage, in situ reporter) PMID:15914662
- ccch-1: (Nematoda Life Stage, in situ reporter) PMID:21611156
- ccch-2: (Nematoda Life Stage, in situ reporter) PMID:17244357
- ccch-3: (Nematoda Life Stage, in situ reporter) PMID:17244357
- cccp-1: (Nematoda Life Stage, in situ reporter) PMID:24698274
- ccdc-55: (Nematoda Life Stage, in situ reporter) PMID:15338614
- ccm-3: (Nematoda Life Stage, in situ reporter) PMID:15338614; (Nematoda Life Stage, in situ reporter) PMID:25743393; 1 more
- cct-1: (Nematoda Life Stage, in situ reporter) PMID:15338614
- cct-4: (Nematoda Life Stage, in situ reporter) PMID:36607310; (Nematoda Life Stage, in situ reporter) PMID:15338614
- cdc-25.2: (Nematoda Life Stage, in situ reporter) PMID:15338614; (L1 larva Ce, RNA in situ) PMID:27104746
- cdc-42: (Nematoda Life Stage, in situ reporter) PMID:22535414
- cdc-48.2: (Nematoda Life Stage, in situ reporter) PMID:15037255
- cdd-1: (Nematoda Life Stage, in situ reporter) PMID:12071843
- cdd-2: (Nematoda Life Stage, in situ reporter) PMID:12071843
- cdf-1: (Nematoda Life Stage, in situ reporter) PMID:12015965; (Nematoda Life Stage, in situ reporter) PMID:23717214
- cdf-2: (Nematoda Life Stage, in situ reporter) PMID:19448268; (Nematoda Life Stage, in situ reporter) PMID:22916203
- cdgs-1 (Phosphatidate cytidylyltransferase): (Nematoda Life Stage, in situ reporter) PMID:15338614
- cdk-12: (Nematoda Life Stage, in situ reporter) PMID:15338614
- cdk-4: (Nematoda Life Stage, in situ reporter) PMID:10518501
- cdkr-3: (Nematoda Life Stage, in situ reporter) PMID:23449979
- cdo-1: (Nematoda Life Stage, in situ reporter) PMID:15338614
- cdr-1: (Nematoda Life Stage, in situ reporter) PMID:31815936; (Nematoda Life Stage, RNA in situ) PMID:12189149
- cdr-4: (Nematoda Life Stage, RNA in situ) PMID:16854972; (Nematoda Life Stage, in situ reporter) PMID:18177893
- cdr-6: (Nematoda Life Stage, in situ reporter) PMID:15338614
- cebp-1: (Nematoda Life Stage, in situ reporter) PMID:27927209; (Nematoda Life Stage, in situ reporter) PMID:17244357
- cebp-2: (L1 larva Ce, in situ reporter) PMID:22901814; (Nematoda Life Stage, in situ reporter) PMID:26876169
- ced-10: (Nematoda Life Stage, in situ reporter) PMID:11714673
- ced-12 (Cell death abnormality protein 12): (Nematoda Life Stage, in situ reporter) PMID:15338614
- ced-4: (Nematoda Life Stage, in situ reporter) PMID:15338614
- ceh-13: (Nematoda Life Stage, immunohistochemistry) PMID:9334268
- ceh-19: (Nematoda Life Stage, in situ reporter) PMID:17244357; (Nematoda Life Stage, in situ reporter) PMID:15338614
- ceh-20 (Homeobox protein ceh-20): (Nematoda Life Stage, in situ reporter) PMID:17244357; (Nematoda Life Stage, in situ reporter) PMID:19643105
- ceh-22: (Nematoda Life Stage, in situ reporter) PMID:16461282
- ceh-23 (Homeobox protein ceh-23): (Nematoda Life Stage, in situ reporter) PMID:15338614
- ceh-24: (Nematoda Life Stage, in situ reporter) PMID:17244357
- ceh-27 (Homeobox domain-containing protein): (Nematoda Life Stage, in situ reporter) PMID:15338614
- ceh-32: (Nematoda Life Stage, in situ reporter) PMID:17244357
- ceh-37: (Nematoda Life Stage, in situ reporter) PMID:14536063; (Nematoda Life Stage, in situ reporter) PMID:17244357
- ceh-38: (Nematoda Life Stage, in situ reporter) PMID:17244357; (Nematoda Life Stage, in situ reporter) PMID:9661672
- ceh-44: (Nematoda Life Stage, in situ reporter) PMID:15338614; (Nematoda Life Stage, in situ reporter) PMID:17244357
- ceh-49: (Nematoda Life Stage, in situ reporter) PMID:17244357
- ceh-5: (Nematoda Life Stage, in situ reporter) PMID:17244357
- ceh-51: (Nematoda Life Stage, in situ reporter) PMID:15338614
- ceh-53: (Nematoda Life Stage, in situ reporter) PMID:15338614
- ceh-6: (Nematoda Life Stage, in situ reporter) PMID:17244357
- ceh-60: (Nematoda Life Stage, in situ reporter) PMID:30956009; (L4 larva Ce, expression assay) PMID:30956009; 1 more
- ceh-79: (Nematoda Life Stage, in situ reporter) PMID:17244357
- ceh-81 (Homeobox domain-containing protein): (Nematoda Life Stage, in situ reporter) PMID:15338614; (Nematoda Life Stage, in situ reporter) PMID:26024448; 1 more
- ceh-83 (Homeodomain-only protein): (Nematoda Life Stage, in situ reporter) PMID:17244357
- ceh-84: (Nematoda Life Stage, in situ reporter) PMID:15338614
- ceh-85: (Nematoda Life Stage, in situ reporter) PMID:17244357
- ceh-86: (Nematoda Life Stage, in situ reporter) PMID:15338614
- ceh-88: (Nematoda Life Stage, in situ reporter) PMID:15338614; (Nematoda Life Stage, in situ reporter) PMID:17244357; 1 more
- ceh-9: (Nematoda Life Stage, in situ reporter) PMID:17244357
- ceh-90: (Nematoda Life Stage, in situ reporter) PMID:17244357
- ceh-91: (Nematoda Life Stage, in situ reporter) PMID:17244357; (Nematoda Life Stage, in situ reporter) PMID:15338614
- ceh-93: (Nematoda Life Stage, in situ reporter) PMID:15338614
- cel-1 (mRNA guanylyltransferase): (Nematoda Life Stage, in situ reporter) PMID:15338614
- cerk-1: (Nematoda Life Stage, in situ reporter) PMID:15338614
- cest-17: (Nematoda Life Stage, in situ reporter) PMID:15492775
- cest-2.2: (Nematoda Life Stage, in situ reporter) PMID:33063667; (Nematoda Life Stage, in situ reporter) PMID:35297148
- cest-31: (Nematoda Life Stage, in situ reporter) PMID:15338614
- cex-1: (Nematoda Life Stage, in situ reporter) PMID:15338614
- cex-2: (Nematoda Life Stage, in situ reporter) PMID:15338614
- cey-3: (Nematoda Life Stage, in situ reporter) PMID:17244357
- cfim-1: (Nematoda Life Stage, in situ reporter) PMID:15338614
- cfim-2: (Nematoda Life Stage, in situ reporter) PMID:15338614
- cfz-2: (Nematoda Life Stage, in situ reporter) PMID:29962933
- cgef-1: (Nematoda Life Stage, in situ reporter) PMID:29515755
- cgr-1: (Nematoda Life Stage, in situ reporter) PMID:16219793
- cgt-1: (Nematoda Life Stage, in situ reporter) PMID:19240113; (Nematoda Life Stage, in situ reporter) PMID:21325339
- cgt-2: (Nematoda Life Stage, in situ reporter) PMID:21325339
- cgt-3: (Nematoda Life Stage, in situ reporter) PMID:17174523; (Nematoda Life Stage, in situ reporter) PMID:19240113; 1 more
- chat-1: (Nematoda Life Stage, in situ reporter) PMID:21170358
- chc-1: (Nematoda Life Stage, in situ reporter) PMID:22535410
- chil-10: (Nematoda Life Stage, in situ reporter) PMID:15338614
- chin-1: (Nematoda Life Stage, in situ reporter) PMID:15338614
- chn-1: (Nematoda Life Stage, in situ reporter) PMID:15135044
- cho-1 (High-affinity choline transporter 1): (Nematoda Life Stage, in situ reporter) PMID:33378642
- chpf-1: (Nematoda Life Stage, in situ reporter) PMID:15338614
- chup-1: (Nematoda Life Stage, in situ reporter) PMID:15533247; (Nematoda Life Stage, in situ reporter) PMID:15338614; 1 more
- cid-1: (Nematoda Life Stage, in situ reporter) PMID:16741121
- cima-1: (Nematoda Life Stage, in situ reporter) PMID:23870123
- cit-1.2: (Nematoda Life Stage, in situ reporter) PMID:15338614
- ckb-2 (Choline kinase B2): (Nematoda Life Stage, in situ reporter) PMID:18458060; (Nematoda Life Stage, in situ reporter) PMID:15338614
- cki-1: (Nematoda Life Stage, in situ reporter) PMID:12885569; (Nematoda Life Stage, in situ reporter) PMID:9716524
